Organism: Drosophila melanogaster
Source: Gene Ontology annotations
Aspect: cellular component
Evidence codes: IC inferred by curator; IDA direct assay

Genes annotated directly (6):
- kirre (kin of irre): located in, IDA PMID:18971929; IDA PMID:19515699; IDA PMID:31171632; IDA PMID:38878170
- Mec2 (Mec2): located in, IC PMID:18971929
- pyd (polychaetoid): located in, IDA PMID:18971929; IDA PMID:31171632
- scramb1 (scramblase 1): located in, IDA PMID:38878170
- sns (sticks and stones): located in, IDA PMID:18971929; IDA PMID:19515699; IDA PMID:38878170
- Src64B (Src oncogene at 64B): located in, IDA PMID:38878170

GO term: nephrocyte diaphragm
A specialized cell-cell junction found between nephrocytes of the insect kidney, which is adapted for filtration of hemolymph. The insect nephrocyte is anatomically and functionally similar to the glomerular podocyte of vertebrates.
Identifier: GO:0005917
Parent terms: is a filtration diaphragm
